# liver regeneration

Organism: Bos taurus
Source: Gene Ontology annotations
Aspect: biological process
Evidence codes: IEA electronic annotation; ISS sequence or structural similarity

The regrowth of lost or destroyed liver.

Genes annotated directly (2):
- IL6 (interleukin 6): involved in, ISS
- CEBPB (CCAAT enhancer binding protein beta): involved in, IEA; ISS

Identifier: GO:0097421
Parent terms: is a liver development; is a animal organ regeneration
